Signaling By Erythropoietin R-HSA-9006335
Homo sapiens, Enrichr library Reactome 2022

Set type: genes taking part in a curated pathway
Resource: https://reactome.org/download-data

Genes (24):
CLSTN1, CRKL, EPOR, EPX, GRB2, HRAS, IRS2, JAK2, LYN, NRAS, PIGU, PIK3CA, PIK3CB, PIK3CG, PIK3R1, PIK3R5, PLCG1, PLCG2, RAPGEF1, SHC1, SOS1, STAT5A, STAT5B, VAV1
